Transcription factor: ZFP64 (ZFP64 zinc finger protein)
Species: Homo sapiens
Database: ChEA3 tissue library, heart
Content: genes co-expressed with the factor in samples of this tissue

Co-expressed genes (300):
HERPUD2, BRPF1, SIPA1L3, TCFL5, LIMK1, SMCR8, AP1G1, TMEM138, SDCCAG8, YRDC, PRKD3, STAP2, NME6, ZNF687, CCDC136, PROSER3, TRPV4, MRI1, CC2D1A, ST7L, SLC16A2, ASB7, TYW5, THADA, GMIP,
INIP, ANKMY1, CLCN2, CEP76, SWSAP1, SMOX, GALK2, MTBP, C12orf76, IFT20, ZNF419, TMEM68, TWIST1, MROH8, GPN2, DYNC2LI1, ZFR2, INPP5F, ELAPOR1, NOS2P3, SGO2, ARSK, FAM161A, RNF212, POLN,
MAP1LC3C, ZNF114, SLC36A4, CASP8, KIF18B, NEK2, TULP2, RAP1GAP, IKBKE, KCNAB3, AP1S3, CCDC125, NFKBIB, ARHGAP8, EMC4, NIBAN3, LRTOMT, ZCWPW2, SLC27A5, PCDHA9, USP19, ABC7-42404400C24.1, ZNF585A, EEF1A1P4, ZNF677,
FRMPD1, ARHGEF39, RPS6KA5, SLC7A14, SLC51A, GNG3, ADARB1, CEP41, GSDMA, RIMKLBP2, C21orf58, RNASE10, MPZL3, AK7, CFAP46, ACBD7, SEC14L6, STAR, MFSD2B, KLK10, AP003068.18, GALR1, DEF6, RP11-386I23.1, ACTG1P9,
TDRD12, CFAP74, CLLU1, ABCC2, AMDHD1, SPATA21, CCL28, KRT18P59, CATSPERG, RP11-820K3.3, SANBR, CD70, DLGAP1, LY75-CD302, LAX1, RAET1K, PSG6, KB-1980E6.2, ZNF253, TAF8, ACER3, B3GALT1, TTPA, TAOK2, PNPLA1,
CACNA1B, RP11-402K9.1, DISP1, ANKRD36BP2, ETF1P2, GSG1, C1orf216, SLC9A4, RP11-270M14.1, SLC6A11, FAM9B, AC083899.1, SCML4, KRT8P11, PRDM7, KCNV2, MANSC1, GCM1, RP13-130D24.1, OTOG, SULT1C4, RP11-1016B18.1, CHIAP2, RP11-52B19.10, RP11-334E6.2,
RPL21P135, FRMPD2B, PDILT, PLEKHD1, HSP90AA2P, SDR42E1, ARHGAP42P4, MAP3K15, NTRK3, RP11-331G2.6, HMGB1P8, RPSAP69, MS4A4E, GAPDHP20, RPSAP5, SHC1P2, AGGF1P3, GFRAL, TP53AIP1, PATE1, PKMP5, CKAP2P1, RP11-98P2.1, NT5DC3, SLC25A38P1,
PPP1R26P2, USP9YP3, AC008686.1, RGS8, RPS11P6, CNBD2, SPATA31C1, CPB2, OR14C36, KRTAP5-5, DDX6P2, AC009518.2, TNRC18P3, RP11-15H7.2, RP11-28O3.1, RP11-160H12.3, SIGLEC21P, OR7D1P, RP11-72M10.8, OR11H6, RP11-294C11.8, DUX4L19, KRT76, OPN1MW, SGK3,
AC007551.2, ZNF33CP, TONSL, UPP2, C4orf36, CIROZ, ADH4, DCAF16, UBASH3A, ATF6B, RP3-499B10.3, TEX101, FUT3, UGT1A10, TGFA, USP33, SLC35E3, RAET1E, MZB1, TSPAN19, PSTPIP1, EVPL, NAV3, PPP6C, TNFRSF9,
TSSK1A, SLC26A8, TRIQK, PRELID3A, TENM1, KLF2P4, GCNT3, FAM90A24, SPC25, CXCL16, PSD4, IL1R2, FHDC1, TRIM66, FCGR3B, MUC20P1, OTOA, ZNF724, NABP2, ZNF556, PSMD12, NEIL3, MGMT, ANKRD36B, CAMK1G,
TTC19, KDM1B, ACAP2, ZNF486, RP11-526A4.1, SLC17A5, ZNF765, PGS1, TREM1, MRTFA, SLC38A11, MDS2, ATP10B, ZBTB40, CDH15, FBXO24, DDX25, ZNF439, P2RX3, MMP8, DCDC1, KCNC2, MAGIX, SP140L, GOLGA2P5,
MPPED1, ERICH1, POC1B, VRK2, ZNF566, RP11-484L7.2, FNTA, RP11-345J4.3, APOBEC3G, MYO7A, SLIRP, CD101, ZNF440, C16orf95, PRPSAP2, KCNJ10, MUC13, ASF1B, IL7R, BMP8B, RP11-212P7.1, TMEM191C, CNTN1, DAB1, AC141586.5
